Organism: Homo sapiens
Source: Harmonizome dataset HMDB Metabolites of Enzymes
Set type: metabolite
Association: protein-metabolite associations by manual literature curation
Measurement: association by literature curation

Genes (77):
- PLA2G12A (phospholipase A2 group XIIA)
- PITPNB (phosphatidylinositol transfer protein beta)
- ATP8B2 (ATPase phospholipid transporting 8B2)
- PLD4 (phospholipase D family member 4)
- PLB1 (phospholipase B1)
- PLD1 (phospholipase D1)
- MOGAT2 (monoacylglycerol O-acyltransferase 2)
- CEPT1 (choline/ethanolamine phosphotransferase 1)
- PITPNA (phosphatidylinositol transfer protein alpha)
- PLA2G2D (phospholipase A2 group IID)
- PLA2G1B (phospholipase A2 group IB)
- ATP11A (ATPase phospholipid transporting 11A)
- PLA2G2A (phospholipase A2 group IIA)
- LPCAT1 (lysophosphatidylcholine acyltransferase 1)
- PLA2G6 (phospholipase A2 group VI)
- LPCAT3 (lysophosphatidylcholine acyltransferase 3)
- ATP11C (ATPase phospholipid transporting 11C (ATP11C blood group))
- PLA2G4E (phospholipase A2 group IVE)
- ARFGAP1 (ARF GTPase activating protein 1)
- PCYT1A (phosphate cytidylyltransferase 1A, choline)
- CHPT1 (choline phosphotransferase 1)
- LRAT (lecithin retinol acyltransferase)
- PITPNM3 (PITPNM family member 3)
- PLA2G4D (phospholipase A2 group IVD)
- SCGB1A1 (secretoglobin family 1A member 1)
- ATP8B4 (ATPase phospholipid transporting 8B4 (putative))
- ATP11B (ATPase phospholipid transporting 11B (putative))
- PLA2G5 (phospholipase A2 group V)
- PLSCR2 (phospholipid scramblase 2)
- PLD2 (phospholipase D2)
- PLD6 (phospholipase D family member 6)
- PLSCR3 (phospholipid scramblase 3)
- PCTP (phosphatidylcholine transfer protein)
- PLA2G4C (phospholipase A2 group IVC)
- PLA2G4F (phospholipase A2 group IVF)
- ATP8B1 (ATPase phospholipid transporting 8B1)
- LCAT (lecithin-cholesterol acyltransferase)
- PLA2G12B (phospholipase A2 group XIIB)
- PLA2G2C (phospholipase A2 group IIC)
- ABCB4 (ATP binding cassette subfamily B member 4)
- PLA2G2E (phospholipase A2 group IIE)
- PLA2G4B (phospholipase A2 group IVB)
- PLA2G3 (phospholipase A2 group III)
- PEBP1 (phosphatidylethanolamine binding protein 1)
- LPCAT2 (lysophosphatidylcholine acyltransferase 2)
- BDH1 (3-hydroxybutyrate dehydrogenase 1)
- CLC (Charcot-Leyden crystal galectin)
- PLD3 (phospholipase D family member 3)
- CHKA (choline kinase alpha)
- PLA2G10 (phospholipase A2 group X)
- APOA5 (apolipoprotein A5)
- ATP8A2 (ATPase phospholipid transporting 8A2)
- PCYT1B (phosphate cytidylyltransferase 1B, choline)
- LYPLA1 (lysophospholipase 1)
- ATP9A (ATPase phospholipid transporting 9A)
- PLCD3 (phospholipase C delta 3)
- PTDSS1 (phosphatidylserine synthase 1)
- SGMS1 (sphingomyelin synthase 1)
- PLA2G4A (phospholipase A2 group IVA)
- PITPNM2 (phosphatidylinositol transfer protein membrane associated 2)
- PLSCR1 (phospholipid scramblase 1)
- PITPNM1 (phosphatidylinositol transfer protein membrane associated 1)
- PLA2G15 (phospholipase A2 group XV)
- PLA2G2F (phospholipase A2 group IIF)
- LYPLA2 (lysophospholipase 2)
- ATP10B (ATPase phospholipid transporting 10B (putative))
- PNPLA6 (patatin like domain 6, lysophospholipase)
- PLSCR4 (phospholipid scramblase 4)
- PEMT (phosphatidylethanolamine N-methyltransferase)
- ATP8B3 (ATPase phospholipid transporting 8B3)
- PLSCR5 (phospholipid scramblase family member 5)
- PEBP4 (phosphatidylethanolamine binding protein 4)
- SGMS2 (sphingomyelin synthase 2)
- ATP8A1 (ATPase phospholipid transporting 8A1)
- PLTP (phospholipid transfer protein)
- ATP10D (ATPase phospholipid transporting 10D (putative))
- ATP10A (ATPase phospholipid transporting 10A (putative))

Gene set: PC(18:1(11Z)/18:4(6Z,9Z,12Z,15Z))
Link: http://www.hmdb.ca/metabolites/HMDB08075
